GO term: microtubule cytoskeleton organization
Species: Candida dubliniensis CD36
Database: Gene Ontology annotations
Description: A process that is carried out at the cellular level which results in the assembly, arrangement of constituent parts, or disassembly of cytoskeletal structures comprising microtubules and their associated proteins.
Identifier: GO:0000226
Synonyms: microtubule cytoskeleton organisation
Parent terms: is a cytoskeleton organization; is a microtubule-based process
Child terms with annotated genes: microtubule bundle formation (1); microtubule nucleation (1); spindle organization (11); establishment or maintenance of microtubule cytoskeleton polarity (2); microtubule organizing center organization (5); microtubule polymerization or depolymerization (1); cytoplasmic microtubule organization (6); ascospore-type prospore-specific spindle pole body remodeling (2); microtubule anchoring (2); microtubule cytoskeleton organization involved in mitosis (9)
Aspect: biological process
Evidence codes: IEA electronic annotation

Genes annotated directly: acts upstream of or within, IEA (4):
- ASE1 (Ase1p)
- CBK1 (serine/threonine protein kinase)
- CD36_87640 (uncharacterized protein)
- RHO3 (Rho family GTPase)

Further genes annotated to more specific terms (14):
- CMD1 (calmodulin)
- CD36_32280 (uncharacterized protein)
- CD36_27710 (uncharacterized protein)
- KAR3 (Kar3p)
- SEC14 (phosphatidylinositol/phosphatidylcholine transfer protein)
- NUF2 (kinetochore-associated Ndc80 complex subunit)
- CD36_34770 (uncharacterized protein)
- TUB1 (alpha-tubulin)
- YPT31 (Rab family GTPase)
- TUB4 (gamma-tubulin)
- AFL1 (inositol polyphosphate kinase)
- TUB2 (beta-1 tubulin)
- SPC98 (Spc98p)
- CD36_29310 (centrin)
